RASL10A (Homo sapiens): relations recorded in curated interaction databases

RASL10A interacts with ANK1 (HPRD) [PMID 9587054]; EWSR1 (HPRD) [PMID 16189514]; HOMEZ (BioGRID) [PMID 32296183]; PRKRA (IntAct/BioGRID) [PMID 26186194, 28514442, 33961781]; RAP1B (IntAct/BioGRID) [PMID 26186194, 28514442, 33961781]; RAP1GDS1 (IntAct/BioGRID) [PMID 26186194, 28514442, 33961781]; RHOA (IntAct/BioGRID) [PMID 26186194, 28514442, 33961781]; RIC8B (BioGRID) [PMID 26186194]; TSEN15 (HPRD) [PMID 16189514].